positive regulation of D-glucose transmembrane transport
Rattus norvegicus, Gene Ontology annotations

Any process that increases the frequency, rate or extent of glucose transport across a membrane. Glucose transport is the directed movement of the hexose monosaccharide glucose into, out of or within a cell, or between cells, by means of some agent such as a transporter or pore.

Identifier: GO:0010828
Synonyms: positive regulation of glucose transmembrane transport
Parent terms: is a regulation of D-glucose transmembrane transport; is a positive regulation of transmembrane transport
Regulates: positively regulates D-glucose transmembrane transport
Child terms with annotated genes: positive regulation of D-glucose import across plasma membrane (49)
Aspect: biological process
Evidence codes: IDA direct assay; IEA electronic annotation; IMP mutant phenotype; ISO sequence orthology; ISS sequence or structural similarity

Genes annotated directly (12):
- Ak1 (adenylate kinase 1): involved in, IMP PMID:21059655
- Aoc3 (amine oxidase, copper containing 3): involved in, IDA PMID:15000445
- Braf (B-Raf proto-oncogene, serine/threonine kinase): involved in, ISO
- C2cd5 (C2 calcium-dependent domain containing 5): involved in, ISO
- C3 (complement C3): involved in, ISS; ISO
- Clip3 (CAP-GLY domain containing linker protein 3): involved in, IEA; ISO
- Gh1 (growth hormone 1): acts upstream of or within, ISO
- Gip (gastric inhibitory polypeptide): involved in, IMP PMID:8843773
- Met (MET proto-oncogene, receptor tyrosine kinase): acts upstream of or within, ISO
- Nr4a3 (nuclear receptor subfamily 4, group A, member 3): involved in, ISS; ISO
- Ptprm (protein tyrosine phosphatase, receptor type, M): involved in, IEA; ISO
- Zdhhc7 (zDHHC palmitoyltransferase 7): involved in, ISO

Further genes annotated to more specific terms (48):
- Ocln (occludin)
- Slc1a2 (solute carrier family 1 member 2)
- Ptpn11 (protein tyrosine phosphatase, non-receptor type 11)
- Erbb4 (erb-b2 receptor tyrosine kinase 4)
- Irs2 (insulin receptor substrate 2)
- Erfe (erythroferrone)
- Appl1 (adaptor protein, phosphotyrosine interacting with PH domain and leucine zipper 1)
- Pou4f2 (POU class 4 homeobox 2)
- Rab13 (RAB13, member RAS oncogene family)
- Pth (parathyroid hormone)
- Fgf21 (fibroblast growth factor 21)
- Mif (macrophage migration inhibitory factor)
- Nfe2l2 (NFE2 like bZIP transcription factor 2)
- Rasa1 (RAS p21 protein activator 1)
- Akt1 (AKT serine/threonine kinase 1)
- Gpc3 (glypican 3)
- Irs1 (insulin receptor substrate 1)
- Opn3 (opsin 3)
- Igf1 (insulin-like growth factor 1)
- Prkcd (protein kinase C, delta)
- Prkci (protein kinase C, iota)
- Sorbs1 (sorbin and SH3 domain containing 1)
- Crebl2 (cAMP responsive element binding protein-like 2)
- Rab8a (RAB8A, member RAS oncogene family)
- Oga (O-GlcNAcase)
- C1qtnf12 (C1q and TNF related 12)
- Erbb3 (erb-b2 receptor tyrosine kinase 3)
- Rnasel (ribonuclease L)
- Insr (insulin receptor)
- Akt2 (AKT serine/threonine kinase 2)
- Rap1a (RAP1A, member of RAS oncogene family)
- Prkaa1 (protein kinase AMP-activated catalytic subunit alpha 1)
- Adipor2 (adiponectin receptor 2)
- Fgf19 (fibroblast growth factor 19)
- Osbpl8 (oxysterol binding protein-like 8)
- C1qtnf2 (C1q and TNF related 2)
- Mfn2 (mitofusin 2)
- Tert (telomerase reverse transcriptase)
- Repin1 (replication initiator 1)
- Mir223 (microRNA 223)
- Klf15 (KLF transcription factor 15)
- Itln1 (intelectin 1)
- Capn10 (calpain 10)
- Mef2a (myocyte enhancer factor 2a)
- Mapk14 (mitogen activated protein kinase 14)
- Rhoq (ras homolog family member Q)
- Adipoq (adiponectin, C1Q and collagen domain containing)
- Ins2 (insulin 2)
